Set: Yohimbine
Species: Homo sapiens
Database: Harmonizome dataset CTD Gene-Chemical Interactions
Description: An indole alkaloid with alpha2-adrenoceptor antagonist activity. It is produced by Corynanthe johimbe and Rauwolfia serpentina. (Chemical Entities of Biological Interest Ontology, CHEBI_10093)
Link: http://ctdbase.org/detail.go?type=chem&acc=D015016
Set type: chemical
Association: gene-chemical associations by manual literature curation
Measurement: association by literature curation

Genes (11):
ADRA2A, ADRB1, CGB3, CRH, CYP2D6, CYP3A4, HTR2A, NOS2, PRL, PTGS2, REN
